# loss of viability in stationary phase upon sulfur starvation

Organism: Schizosaccharomyces pombe
Source: PomBase single-locus phenotype annotations

A cell population phenotype in which a smaller than normal proportion of cells in the population remains viable after entering stationary phase, when cells the population are subject to sulfur starvation.

Genes whose perturbation gives this phenotype (1):
- SPOM_SPCC417.09C (transcription factor): sdr1delta (deletion, quantitative PCR) PMID:39105351

Identifier: FYPO:0008317
Parent terms: is a loss of viability in stationary phase; is a loss of viability upon sulfur starvation
